Organism: Mus musculus
Source: MSigDB 2026.2.Mm, Mammalian Phenotype Ontology

Members (17):
Atoh1 Slc26a4 Hmx3 Kcnq1 Atp2b2 Pou4f3 Lama2 Sox2 Tmprss3 Srrm4 Myo6 Eya1 Hes1 Hes5 Atf2 Ap1g1 Gfi1

Gene set: MP_ABNORMAL_VESTIBULAR_HAIR_CELL_NUMBER
abnormal number of cells in the sensory epithelium of the maculae and cristae of the membranous labyrinth of the internal ear
Exact source: MP:0004326
